Phenotype: misaligned incisors
Species: Mus musculus
Database: Mouse Genome Informatics, Mammalian Phenotype annotations of single-gene genotypes
Description: abnormal alignment of the upper and lower incisor teeth, usually resulting in malocclusion; in gnawing rodents, where incisors are rootless and grow continually, signs of incisor malocclusion include uneven wear patterns, sloping of the cutting edges, fractured teeth, altered pigmentation, and obvious pathological overgrowth of the incisors
Identifier: MP:0030541
Synonyms: abnormal alignment of incisors; crooked incisors; incisor misalignment
Parent terms: is a abnormal incisor morphology; is a misaligned teeth

Genes whose perturbation gives this phenotype (11):
- Tgfb1 (transforming growth factor, beta 1): Tgfb1<tm1(Tgfb3)Kul>/Tgfb1<tm1(Tgfb3)Kul> PMID:24056369
- Ibsp (integrin binding sialoprotein): Ibsp<tm1Jeau>/Ibsp<tm1Jeau> PMID:23183644
- Ccnd1 (cyclin D1): Ccnd1<tm1Dsn>/Ccnd1<tm1Dsn> PMID:7557388
- Pitx2 (paired-like homeodomain transcription factor 2): Pitx2<tm1Sac>/Pitx2<+> PMID:10498698; Pitx2<tm2Sac>/Pitx2<+> PMID:10498698
- Mtf2 (metal response element binding transcription factor 2): Mtf2<Gt(XD143)Byg>/Mtf2<Gt(XD143)Byg> PMID:17266133
- Mast4 (microtubule associated serine/threonine kinase family member 4): Mast4<em1Sjkm>/Mast4<em1Sjkm> PMID:38945953
- Ltbp3 (latent transforming growth factor beta binding protein 3): Ltbp3<tm1Bdvc>/Ltbp3<tm1Bdvc> PMID:11790802
- Ctnnb1 (catenin beta 1): Ctnnb1<tm1(Nfkbia)Rsu>/Ctnnb1<+> PMID:11585809
- Antxr1 (anthrax toxin receptor 1): Antxr1<tm1.2Lepp>/Antxr1<tm1.2Lepp> PMID:19617532; Antxr1<tm1.2Bstc>/Antxr1<tm1.2Bstc> PMID:19622764
- Fgfr3 (fibroblast growth factor receptor 3): Fgfr3<tm2Wei>/Fgfr3<+> PMID:10200283; Fgfr3<tm1.1(FGFR3*)Ytc>/Fgfr3<tm1.1(FGFR3*)Ytc> PMID:28230213; Fgfr3<tm1.1(FGFR3*)Ytc>/Fgfr3<+> PMID:28230213
- Fgf9 (fibroblast growth factor 9): Fgf9<tm1Zgwg>/Fgf9<+> PMID:28169396
